Organism: Homo sapiens
Source: miEAA, NPInter mature

microRNAs (12):
hsa-miR-1224-3p, hsa-miR-526b-3p, hsa-miR-362-3p, hsa-miR-500b-5p, hsa-miR-1261, hsa-miR-671-3p, hsa-miR-1257, hsa-miR-500a-3p, hsa-miR-4279, hsa-miR-660-5p, hsa-miR-4302, hsa-miR-337-3p

microRNA set: PILRB
